# Relb (Relb proto-oncogene, NFKB subunit)

Organism: Mus musculus
Source: TFLink, small-scale evidence

Targets (12):
- Birc2 (baculoviral IAP repeat-containing 2): inferred by curator [TRRUST]; PMID 16982744, 29087512
- Myb (Myb proto-oncogene, transcription factor): inferred by curator [TRED, TRRUST]; PMID 9362453, 17202159, 10602492, 29087512
- Cxcl1 (C-X-C motif chemokine ligand 1): inferred by curator [TRED]; PMID 17202159
- Cdkn1a (cyclin dependent kinase inhibitor 1A): inferred by curator [TRED]; PMID 17202159
- Trgc1 (T cell receptor gamma, constant 1): inferred by curator [TRRUST]; PMID 29087512, 8756615
- Aire (autoimmune regulator): inferred by curator [TRED]; PMID 17202159
- Ccnd1 (cyclin D1): inferred by curator [TRRUST]; PMID 16260626, 29087512, 17008396
- Cd40 (CD40 antigen): chromatin immunoprecipitation assay, inferred by curator [GTRD, TRED]; PMID 27924024, 17202159
- Hes1 (hes family bHLH transcription factor 1): inferred by curator [TRRUST]; PMID 24892805, 29087512
- Cxcl2 (C-X-C motif chemokine ligand 2): chromatin immunoprecipitation assay, inferred by curator [GTRD, TRED]; PMID 27924024, 17202159
- Relb (Relb proto-oncogene, NFKB subunit): chromatin immunoprecipitation assay, inferred by curator [GTRD, TRED]; PMID 27924024, 17202159
- Myc (Myc proto-oncogene, bHLH transcription factor): chromatin immunoprecipitation assay, inferred by curator [GTRD, TRRUST]; PMID 16260626, 29087512, 27924024
